# GO0002161 aminoacyl trna editing activity

Organism: Homo sapiens
Source: miEAA, miRWalk GO mature

microRNAs (27):
hsa-let-7a-5p, hsa-miR-615-3p, hsa-miR-92b-3p, hsa-miR-760, hsa-miR-324-3p, hsa-miR-92a-3p, hsa-let-7b-5p, hsa-miR-93-3p, hsa-miR-183-5p, hsa-miR-196b-5p, hsa-miR-331-3p, hsa-miR-296-3p, hsa-miR-155-5p, hsa-miR-100-5p, hsa-miR-192-5p, hsa-miR-421, hsa-miR-215-5p, hsa-miR-106b-5p, hsa-miR-484, hsa-miR-424-5p, hsa-miR-222-3p, hsa-miR-21-5p, hsa-let-7e-5p, hsa-miR-324-5p, hsa-miR-197-3p,
hsa-miR-16-5p, hsa-miR-652-3p
